Disease: Morphine Dependence
Species: Homo sapiens
Database: DisGeNET, all sources
UMLS: C0026552
Class: Mental or Behavioral Dysfunction

Score 0.3 or more (7):
OPRM1 GRIA1 CREB1 GRIN2A MMP9 NOS1 OPRL1

Score 0.1 to 0.3 (6):
BAX, BCL2, DRD2, FADD, NPSR1, NPS

Score below 0.1, mostly text-mined (31):
HCRT, PIK3CA, PIK3CB, PIK3CD, PIK3CG, SLC1A2, TH, TRPV1, AQP4, BDNF, CCK, CCKBR, DNMT3A, FGFR3, GRIN2B, NR3C1, HCRTR1, MDH2, NR4A2, PITX3, SLC1A1, TLR4, TXN, CLOCK, CARTPT,
ARL6IP5, CCL28, ZCRB1, CPP, MIR139, MIR542
